oxidoreductase activity, acting on paired donors, with incorporation or reduction of molecular oxygen, reduced flavin or flavoprotein as one donor, and incorporation of one atom of oxygen
Candida dubliniensis CD36, Gene Ontology annotations

Catalysis of an oxidation-reduction (redox) reaction in which hydrogen or electrons are transferred from reduced flavin or flavoprotein and one other donor, and one atom of oxygen is incorporated into one donor.

Identifier: GO:0016712
Parent terms: is a monooxygenase activity; is a oxidoreductase activity, acting on paired donors, with incorporation or reduction of molecular oxygen
Aspect: molecular function
Evidence codes: IEA electronic annotation

Genes annotated directly: enables, IEA (5):
- ALK3-A (uncharacterized protein)
- ALK8 (Alk8p)
- CYP52A5 (uncharacterized protein)
- ALK6 (Alk6p)
- ALK2 (Alk2p)
